# ribosomal large subunit assembly

Organism: Canis lupus familiaris
Source: Gene Ontology annotations
Aspect: biological process
Evidence codes: IBA biological aspect of ancestor; IEA electronic annotation

The aggregation, arrangement and bonding together of constituent RNAs and proteins to form the large ribosomal subunit.

Genes annotated directly (4):
- BRIX1 (biogenesis of ribosomes BRX1): involved in, IBA; IEA
- LOC608750 (60S ribosomal protein L5-like): involved in, IBA; IEA
- MDN1 (midasin AAA ATPase 1): involved in, IEA; IBA
- NOP53 (NOP53 ribosome biogenesis factor): involved in, IBA; IEA

Genes annotated directly: involved in, IEA (15):
- NOP2 (NOP2 nucleolar protein)
- NLE1 (notchless homolog 1)
- A0A8I3PIG4
- PPAN (peter pan homolog)
- RPLP0 (ribosomal protein lateral stalk subunit P0)
- A0A8I3NXS2
- RPF2 (ribosome production factor 2 homolog)
- A0A8I3QX28
- LOC100856299 (60S ribosomal protein L6-like)
- A0A8I3NKT5
- RRS1 (ribosome biogenesis regulator 1 homolog)
- MRTO4 (MRT4 homolog, ribosome maturation factor)
- BOP1 (BOP1 ribosomal biogenesis factor)
- A0A8I3N3Q2
- TRAF7 (TNF receptor associated factor 7)

Further genes annotated to more specific terms (11):
- DDX28 (DEAD-box helicase 28)
- DHX30 (DExH-box helicase 30)
- FASTKD2 (FAST kinase domains 2)
- GTPBP10 (GTP binding protein 10)
- GTPBP6 (GTP binding protein 6)
- MALSU1 (mitochondrial assembly of ribosomal large subunit 1)
- MRM2 (mitochondrial rRNA methyltransferase 2)
- MRM3 (mitochondrial rRNA methyltransferase 3)
- MTG1 (mitochondrial ribosome associated GTPase 1)
- MTG2 (mitochondrial ribosome associated GTPase 2)
- NSUN2 (NOP2/Sun RNA methyltransferase 2)

Identifier: GO:0000027
Parent terms: is a protein-RNA complex assembly; part of ribosome assembly; part of ribosomal large subunit biogenesis
Child terms with annotated genes: mitochondrial large ribosomal subunit assembly (11)
